# H3K4me3 fibroblast of lung hg19 (part 1 of 2)

Organism: Homo sapiens
Source: Enrichr library ENCODE Histone Modifications 2015
Set type: genes marked by a histone modification in a cell type, from ChIP-seq
Resource: http://genome.ucsc.edu/ENCODE/downloads.html

Genes (5181):
A1BG, AADAT, AAK1, AARSD1, AASDH, ABAT, ABCB10, ABCB4, ABCB7, ABCB8, ABCD1, ABCD2, ABCE1, ABCG2, ABCG4, ABHD1, ABHD11, ABHD12B, ABHD17B, ABHD6, ABI3, ABI3BP, ABL2, ABLIM1, ABLIM3,
ABRACL, ABTB1, ACAA2, ACAD11, ACADL, ACADM, ACBD7, ACE, ACIN1, ACOT1, ACOT12, ACOT4, ACOT7, ACOT8, ACOX1, ACOX3, ACP1, ACP3, ACP7, ACSS3, ACTA2, ACTC1, ACTG2, ACTL10, ACTL6A,
ACTRT3, ACVR2A, ACVR2B, ACVRL1, ACY1, ACY3, ACYP2, ADAM12, ADAM15, ADAM17, ADAM22, ADAM23, ADAM32, ADAMTS15, ADAMTS17, ADAMTS2, ADAMTS5, ADAMTS7, ADAMTS8, ADAMTSL1, ADAMTSL5, ADAP2, ADAT2, ADAT3, ADCY3,
ADGB, ADGRB2, ADGRD1, ADGRL2, ADGRL4, ADGRV1, ADH1C, ADI1, ADIPOR1, ADISSP, ADK, ADNP, ADNP2, ADORA2A-AS1, ADORA2B, ADPRH, ADPRM, ADRA1B, ADRA1D, ADRA2A, ADSL, ADSS1, AFDN-DT, AFG1L, AFG3L1P,
AGAP11, AGBL4, AGBL5, AGFG2, AGPAT1, AGPAT5, AGPS, AGTR1, AHCTF1, AHCYL2, AHI1, AHI1-DT, AHR, AHSA1, AIF1L, AIFM1, AIFM2, AIFM3, AIG1, AIMP2, AIP, AK4, AK7, AK9, AKAP11,
AKAP13, AKAP5, AKAP7, AKAP8, AKIRIN2-AS1, AKR1B1, AKR7A2, AKT3, ALDH16A1, ALDH1A3, ALDH3A2, ALDH4A1, ALDH5A1, ALDOC, ALG11, ALG12, ALG2, ALG8, ALG9, ALKAL1, ALKBH4, ALKBH5, ALKBH6, ALKBH7, ALOXE3,
ALX1, AMACR, AMBRA1, AMER1, AMER2, AMIGO1, AMIGO2, AMN1, AMOT, AMPH, AMZ2, AMZ2P1, ANAPC1, ANAPC2, ANG, ANGPTL1, ANGPTL4, ANKDD1A, ANKEF1, ANKHD1, ANKHD1-EIF4EBP3, ANKIB1, ANKLE1, ANKMY1, ANKRA2,
ANKRD13B, ANKRD16, ANKRD18A, ANKRD18B, ANKRD18DP, ANKRD26, ANKRD27, ANKRD29, ANKRD31, ANKRD34B, ANKRD36BP2, ANKRD40, ANKRD42, ANKRD44, ANKRD45, ANKRD49, ANKRD6, ANKS1B, ANKS3, ANO3, ANO5, ANOS1, ANTKMT, ANXA11, ANXA2R,
ANXA3, ANXA4, AOX1, AP1G1, AP1S3, AP3B1, AP3B2, AP3M1, AP3S1, AP3S2, AP4B1, AP4E1, AP4S1, AP5B1, AP5M1, AP5S1, APAF1, APBA1, APBB1, APBB3, APEH, APH1A, APH1B, APIP, APLN,
APLP2, APOBEC3B, APOBEC3C, APOBEC3D, APOL1, APOLD1, APOM, APP, AQP3, AR, ARAF, ARAP3, ARC, AREL1, ARFGEF1, ARFIP1, ARFIP2, ARG2, ARHGAP1, ARHGAP10, ARHGAP11A, ARHGAP11B, ARHGAP12, ARHGAP17, ARHGAP20,
ARHGAP22, ARHGAP31, ARHGAP42, ARHGAP45, ARHGAP6, ARHGEF11, ARHGEF17, ARHGEF26, ARHGEF26-AS1, ARHGEF37, ARHGEF39, ARHGEF9, ARID1A, ARID2, ARID3B, ARK2N, ARL2, ARL2-SNX15, ARL4A, ARL6, ARL6IP4, ARMC2, ARMC5, ARMC6, ARMC7,
ARMC8, ARMC9, ARMCX5-GPRASP2, ARMH4, ARNT2, ARPC4, ARPC4-TTLL3, ARPP19, ARRDC2, ARSA, ARSD, ARSJ, ARSK, ART5, ARVCF, AS3MT, ASAP1, ASB16, ASF1A, ASF1B, ASH1L, ASH2L, ASPHD1, ASPM, ASTN1,
ASTN2, ASXL1, ASXL3, ATAD1, ATAD2, ATAD3A, ATAD5, ATF4, ATF6, ATF7, ATG10, ATG12, ATG2B, ATG3, ATG4B, ATG4C, ATL2, ATOH1, ATOH8, ATOSA, ATOSB, ATP10D, ATP1A1, ATP23, ATP5F1A,
ATP5MC1, ATP5ME, ATP5MK, ATP5PB, ATP6AP2, ATP6V0CP3, ATP6V0E1, ATP8B1, ATP8B3, ATPAF2, ATPSCKMT, ATRIP, ATRNL1, ATXN7, AUNIP, AUP1, AUTS2, AVL9, B3GAT2, B3GNT4, B3GNT9, B4GALNT4, B9D1, B9D2, BAALC-AS2,
BACC1, BACE2, BAG2, BAG4, BAHD1, BAIAP2, BAK1, BAMBI, BANK1, BARX2, BASP1, BATF3, BAZ1A, BAZ2A, BBC3, BBS5, BBS9, BCAN, BCAP29, BCAS2, BCAS3, BCKDHA, BCKDHB, BCL10, BCL11A,
BCL11B, BCL2, BCL2L1, BCL2L12, BCL7A, BCL9L, BCO1, BCO2, BCR, BCRP2, BCS1L, BEAN1, BEND3, BEND5, BEX2, BEX3, BHLHE22, BHMT2, BICD1, BICRA, BICRAL, BID, BIN1, BIRC3, BIVM,
BLM, BLOC1S3, BLOC1S5, BLOC1S5-TXNDC5, BLVRB, BMAL2, BMI1, BMP2, BMP3, BMP8A, BMPER, BMPR1A, BMPR2, BMS1, BNC2, BOC, BOD1L1, BOK, BOK-AS1, BOLA3, BOLA3-DT, BORA, BORCS7, BORCS7-ASMT, BORCS8,
BORCS8-MEF2B, BPHL, BPNT1, BPTF, BRAT1, BRCA1, BRF1, BRME1, BRPF1, BRPF3, BRSK1, BRWD1, BRWD3, BSCL2, BSG, BST1, BTAF1, BTD, BTF3L4, BTG2, BTN2A2, BTN3A1, BTN3A3, BUB1, BYSL,
C11ORF48, C11orf71, C11orf91, C12orf56, C12orf60, C14orf119, C14orf132, C14orf39, C16orf46, C16orf86, C16orf95, C17orf100, C17orf107, C17orf75, C18orf54, C19orf12, C19orf44, C19orf48P, C1GALT1, C1orf115, C1orf174, C1orf216, C1orf220, C1orf35, C1orf53,
C1orf54, C1QBP, C1QL4, C1QTNF1, C1RL, C1RL-AS1, C22orf39, C2CD2L, C2CD3, C2CD4A, C2CD5, C2orf15, C3orf38, C3orf62, C3orf80, C4orf33, C4orf36, C4orf51, C5orf22, C5orf24, C6orf132, C6orf141, C6orf147, C6orf52, C7orf57,
C8orf33, C8orf48, C9orf50, C9orf72, CA11, CA12, CA13, CA5B, CAAP1, CABCOCO1, CACFD1, CACNA1D, CACNA2D1, CACNB2, CACNB3, CACNB4, CACTIN-AS1, CACYBP, CADM2, CAMK1D, CAMK2D, CAMK2N2, CAMK4, CAMSAP1, CAMTA1,
CAMTA2, CAND2, CAP2, CAPG, CAPN1, CAPN10, CAPN15, CAPN2, CAPRIN1, CAPRIN2, CAPS2, CAPZA1, CARD10, CARD8-AS1, CARMIL3, CASK, CASKIN1, CASP8AP2, CASP9, CAST, CASZ1, CATSPER2P1, CATSPERE, CATSPERT, CAVIN3,
CAVIN4, CBLL1, CBR3, CBS, CBX3, CBX6, CBX7, CBX8, CBY1, CC2D2B, CCBE1, CCDC102A, CCDC110, CCDC117, CCDC121, CCDC122, CCDC124, CCDC126, CCDC13, CCDC134, CCDC136, CCDC138, CCDC141, CCDC142, CCDC159,
CCDC160, CCDC169, CCDC169-SOHLH2, CCDC170, CCDC171, CCDC174, CCDC175, CCDC178, CCDC180, CCDC181, CCDC184, CCDC185, CCDC186, CCDC22, CCDC24, CCDC28A, CCDC28B, CCDC3, CCDC50, CCDC57, CCDC61, CCDC62, CCDC74A, CCDC74B, CCDC77,
CCDC81, CCDC82, CCDC85A, CCDC85B, CCDC9, CCDC97, CCN2, CCNA1, CCND1, CCNE2, CCNG2, CCNI, CCNJ, CCNL1, CCNO, CCNQ, CCNT1, CCRL2, CCS, CCSAP, CCT2, CCT6A, CCT7, CCZ1, CCZ1B,
CD164, CD24, CD2AP, CD44, CD83, CD8A, CDC123, CDC14A, CDC14B, CDC20B, CDC23, CDC25A, CDC26, CDC40, CDC42EP3, CDC42EP5, CDC7, CDCA2, CDCA5, CDH18, CDH2, CDH6, CDH9, CDIP1, CDIPT,
CDK11A, CDK11B, CDK12, CDK13, CDK19, CDK20, CDK2AP1, CDK2AP2, CDK6, CDKL1, CDKL2, CDKL5, CDKN2B-AS1, CDO1, CDON, CDT1, CDV3, CDYL2, CECR2, CENATAC, CENPK, CENPM, CENPO, CENPP, CENPS,
CENPS-CORT, CEP120, CEP135, CEP162, CEP164, CEP170, CEP192, CEP250, CEP41, CEP43, CEP44, CEP55, CEP57, CEP68, CEP78, CEP83, CEP85, CEP95, CEPT1, CERCAM, CERK, CERS2, CERS5, CERT1, CETN3,
CFAP119, CFAP144, CFAP161, CFAP206, CFAP20DC, CFAP221, CFAP251, CFAP263, CFAP276, CFAP298, CFAP299, CFAP300, CFAP43, CFAP44, CFAP57, CFAP65, CFAP68, CFAP69, CFAP73, CFAP77, CFAP91, CFAP92, CFAP97, CFH, CFLAR,
CFTR, CGGBP1, CGN, CGREF1, CH25H, CHAC1, CHAC2, CHAF1B, CHCHD10, CHCHD5, CHCHD6, CHD3, CHD9, CHDH, CHERP, CHFR, CHGB, CHIC1, CHIC2, CHLSN, CHMP1A, CHMP4A, CHMP4C, CHORDC1, CHPF,
CHRAC1, CHRDL1, CHRNA5, CHRNA7, CHST10, CHST11, CHST13, CHST6, CHSY1, CHSY3, CHTF18, CHUK, CIBAR1, CIBAR1-DT, CIDEA, CIDECP1, CILP2, CIMAP3, CIMIP5, CIMIP6, CIPC, CIRBP, CIRBP-AS1, CIRSR, CITED4,
CIZ1, CKAP4, CKMT2, CKS2, CLASP1, CLBA1, CLCF1, CLCN4, CLDN1, CLDN23, CLDN7, CLEC2B, CLHC1, CLMP, CLN3, CLN6, CLN8, CLPB, CLPSL2, CLPTM1, CLPTM1L, CLPX, CLSPN, CLSTN1, CLSTN3,
CLUHP3, CLVS2, CLXN, CLYBL, CMAHP, CMC2, CMPK2, CMSS1, CMTM6, CMTM7, CMYA5, CNIH1, CNIH3, CNIH4, CNKSR2, CNN1, CNN2, CNNM1, CNNM2, CNOT2, CNOT3, CNOT6L, CNOT7, CNOT9, CNPY2,
CNPY3, CNPY4, CNR1, CNTN1, COA1, COA6, COA8, COCH, COG1, COG5, COIL, COL1A2, COL23A1, COL24A1, COL25A1, COL27A1, COL2A1, COL4A2, COL4A3, COL4A4, COL5A3, COL6A4P1, COL7A1, COL8A1, COLEC11,
COLGALT2, COMMD10, COMMD4, COPA, COPE, COPG1, COPS2, COPS8, COQ10A, COQ2, COQ3, COQ5, COQ6, COQ7, CORIN, CORO1A, CORO1B, CORO2B, CORO7, CORO7-PAM16, COX15, COX4I1, COX7A1, COX7C, COXFA4L2,
COXFA4L3, CPE, CPEB1, CPEB2, CPNE4, CPOX, CPSF2, CPSF3, CPSF7, CPT1C, CPT2, CPTP, CR1, CR1L, CRABP2, CRACR2A, CRAMP1, CREB3L1, CREB3L4, CREBRF, CREG1, CRELD1, CRELD2, CRIP3, CRKL,
CRLS1, CRTC1, CRY1, CRY2, CRYBG1, CRYM, CRYZ, CSAD, CSDC2, CSF1, CSMD3, CSNK1D, CSRNP3, CSTB, CSTF2, CSTPP1, CT62, CTBP1-DT, CTC1, CTDNEP1, CTDP1, CTDSP1, CTDSP2, CTDSPL, CTDSPL2,
CTH, CTNNA1, CTNNA3, CTNNAL1, CTNNB1, CTNNBIP1, CTNS, CTPS1, CTPS2, CTSA, CTSF, CTTNBP2NL, CTU2, CTXN2, CUL1, CUL2, CUL4A, CUL5, CUTA, CWC27, CX3CL1, CXADR, CXCL1, CXCL14, CXCL2,
CXCL3, CXCL5, CXCL8, CXCR4, CXXC1, CXXC4, CXXC5, CYB561A3, CYB561D2, CYB5D1, CYB5D2, CYB5R1, CYLD, CYP27C1, CYP2J2, CYP2U1, CYP39A1, CYP46A1, CYP51A1, CYP7B1, CYRIB, CYYR1, DACH1, DACH2, DAGLA,
DAP3, DAW1, DBF4, DBIL5P, DBNDD1, DBT, DCAF1, DCAF13, DCAF17, DCC, DCDC1, DCHS1, DCLK2, DCLRE1A, DCPS, DCTN1, DCTN5, DCUN1D4, DDHD2, DDO, DDX1, DDX12P, DDX17, DDX18, DDX19B,
DDX21, DDX23, DDX24, DDX31, DDX39A, DDX39B, DDX42, DDX46, DDX50, DDX51, DDX54, DDX59, DDX60, DDX60L, DEDD2, DEF8, DELE1, DEMA1, DENND1B, DENND4B, DENND6B, DEPDC5, DEPDC7, DERL3, DESI1,
DGAT2, DGCR2, DGCR6, DGCR6L, DGCR8, DGKD, DGKE, DGKH, DHCR7, DHDH, DHFR2, DHODH, DHRS1, DHRS4, DHRS4L1, DHX29, DHX33, DHX38, DHX57, DHX58, DIAPH1, DIAPH2, DIAPH3, DICER1, DIDO1,
DIP2C, DIPK2A, DIRC3, DIS3, DIS3L, DIS3L2, DISC1, DISP3, DIXDC1, DKK1, DKK2, DLEC1, DLEU2, DLG1, DLG3, DLG4, DLGAP1-AS1, DLK2, DLL1, DLX1, DLX2, DLX6, DMAC2L, DMD, DMXL1,
DNA2, DNAAF11, DNAAF19, DNAAF2, DNAAF8, DNAH10, DNAH12, DNAH14, DNAH6, DNAH7, DNAH8, DNAI1, DNAI3, DNAJA2, DNAJA3, DNAJB12, DNAJB5, DNAJB9, DNAJC12, DNAJC16, DNAJC17, DNAJC19, DNAJC28, DNAJC4, DNAJC6,
DNAJC7, DNAJC9, DNHD1, DNMBP-AS1, DNMT3A, DNMT3B, DNPH1, DOC2A, DOCK1, DOCK10, DOCK2, DOCK3, DOCK8, DOLK, DOLPP1, DORIP1, DPH2, DPH6, DPP4, DPP7, DPY19L1, DPY19L2, DPY19L2P2, DPY19L2P3, DPY19L2P4,
DPY19L3, DPYSL2, DR1, DRAM1, DRC1, DRC11, DRC2, DRC5, DRC8, DRD1, DSCAM, DSCC1, DSP, DSTN, DTD1, DTWD2, DTX3, DTX3L, DTX4, DUS2, DUS4L, DUSP19, DUSP2, DUSP26, DUSP28,
DUSP3, DUSP4, DUT, DYDC1, DYDC2, DYNC1I1, DYNC2I2, DYNLRB1, DYNLRB2, DYNLT2B, DYNLT5, DYRK1A, DYSF, DZANK1, DZIP1, DZIP1L, E2F2, E2F5, E2F6, EAF1, EBF1, EBF2, EBLN3P, ECD, ECI1,
ECM2, ECPAS, ECT2L, EDA2R, EDF1, EDN1, EDNRA, EED, EEF1B2, EEF1D, EEF1DP3, EFCAB10, EFCAB12, EFCAB13, EFCAB7, EFCC1, EFEMP1, EFHC2, EFNA4, EFNA5, EFNB2, EFR3A, EFS, EGF, EGFEM1P,
EGLN3, EGR4, EHD4, EHHADH, EID1, EID2B, EIF1AX, EIF2B2, EIF2B5, EIF2S2, EIF3F, EIF3I, EIF3L, EIF4E1B, EIF4EBP1, EIF4ENIF1, EIF4G3, EIF5A, EIF5A2, EIF6, ELAPOR1, ELAPOR2, ELAVL2, ELF1, ELFN2,
ELL3, ELMO2, ELMOD2, ELOB, ELOVL3, ELOVL5, ELOVL6, ELP1, ELP2, ELP4, ELP5, ELP6, EMC1, EMC4, EMC7, EMC8, EME1, EME2, EMID1, EML5, EMP3, EMSY, ENC1, ENDOG, ENDOV,
ENGASE, ENKD1, ENKUR, ENO1, ENO4, ENOPH1, ENOSF1, ENOX1, ENPEP, ENPP2, ENPP4, ENSA, ENTPD3, ENTPD3-AS1, ENTPD7, ENTREP1, ENTREP3, EOGT, EPB41L3, EPB41L4A, EPB41L4A-AS1, EPC2, EPHB1, EPHB2, EPHB4,
EPHX4, EPM2A, EPOP, EPS15, EPSTI1, ERAL1, ERAP1, ERCC1, ERCC6, ERCC6L, ERCC6L2-AS1, ERCC8, EREG, ERICH5, ERICH6, ERMAP, ERMARD, ERP29, ERVK13-1, ERVMER34-1, ESD, ESF1, ESPL1, ESRRA, ETS1,
ETS2, EVC, EWSR1, EXD1, EXO1, EXOC3, EXOC4, EXOC5, EXOSC3, EXOSC6, EXOSC8, EXTL1, EXTL2, EZR, F10, F11R, FAAP20, FABP5, FABP5P3, FAF2, FAHD1, FAHD2A, FAHD2B, FAM110A, FAM111A,
FAM111B, FAM114A2, FAM117B, FAM133B, FAM13C, FAM149A, FAM149B1, FAM161A, FAM161B, FAM167A, FAM169A, FAM171A1, FAM174A, FAM181B, FAM184B, FAM185A, FAM216A, FAM218A, FAM219B, FAM222A, FAM229B, FAM234B, FAM241B, FAM24B, FAM24B-CUZD1,
FAM27C, FAM3A, FAM47E-STBD1, FAM53C, FAM66C, FAM76B, FAM86B1, FAM86C1P, FAM86DP, FAM86FP, FAM91A1, FAN1, FANCC, FANCE, FANCG, FANCM, FAS, FAS-AS1, FASTKD2, FASTKD4, FASTKD5, FAT4, FAU, FAXC, FBF1,
FBLN2, FBLN7, FBN2, FBRSL1, FBXL12, FBXL13, FBXL15, FBXL19, FBXL21P, FBXL22, FBXL3, FBXL6, FBXL8, FBXO11, FBXO21, FBXO25, FBXO3, FBXO34, FBXO36, FBXO39, FBXO45, FBXO48, FBXO8, FBXW11, FBXW8,
FCF1, FCHO1, FCSK, FDX1, FDXACB1, FDXR, FEN1, FER1L5, FGD3, FGF10, FGF14, FGF14-IT1, FGF2, FGF22, FGFR1, FGFR1OP2, FGFR4, FHAD1, FHIP1A, FHIP1B, FHIT, FIBCD1, FIBIN, FIG4, FILIP1,
FIP1L1, FIRRM, FIS1, FIZ1, FJX1, FKBP10, FKBP14, FKRP, FLI1, FLII, FLJ35024, FLJ36777, FLRT2, FLT1, FLYWCH2, FMC1, FMNL1, FMO3, FMO4, FMO5, FMOD, FN3K, FNBP1L, FNDC3A, FOCAD,
FOLH1, FOSB, FOXA1, FOXC2, FOXF1, FOXJ1, FOXJ3, FOXL1, FOXL2, FOXL2NB, FOXO4, FOXQ1, FOXRED2, FRA10AC1, FRAS1, FRAT2, FREM2, FRG1BP, FRMD3, FRMD4B, FRMD5, FRMPD1, FRRS1L, FRS2, FRY,
FRZB, FSD1, FSIP2, FST, FSTL3, FTSJ3, FUCA1, FUCA2, FUOM, FUT2BP, FUZ, FXN, FXR1, FXR2, FXYD6-FXYD2, FYTTD1, FZD2, FZD6, FZD9, GAB1, GABBR2, GABPB1, GABPB1-IT1, GABPB2, GABRE,
GADD45B, GADD45G, GADD45GIP1, GADL1, GAL3ST4, GALNS, GALNT15, GALNT16, GALNT3, GALNT5, GALNT6, GAN, GAR1, GAREM1, GARIN5A, GARS1, GAS2, GATA2, GATA3, GATAD1, GATC, GATD1, GATD3, GBE1, GBP1P1,
GCA, GCC2, GCDH, GCH1, GCHFR, GCLM, GCNT2, GDPD5, GEMIN6, GEMIN7, GEN1, GFM2, GFOD2, GFPT2, GFRA2, GGA1, GGPS1, GGTA1P, GIN1, GINS1, GINS2, GJA3, GJC3, GKAP1, GLCE,
GLIDR, GLIPR1L1, GLMN, GLOD4, GLRB, GLS, GLS2, GLUD2, GLUL, GLYCTK, GMDS, GMNC, GMPPA, GNA11, GNA14, GNAI3, GNAQ, GNAZ, GNG11, GNG4, GNG5, GNL3, GNMT, GNPTG, GNRHR2,
GNS, GOLGA2, GOLGA8B, GOLIM4, GOLM2, GOT1, GPAM, GPAT3, GPATCH1, GPATCH11, GPATCH2, GPC2, GPC3, GPC4, GPC6, GPD2, GPHN, GPI, GPN1, GPN2, GPR101, GPR107, GPR137, GPR150, GPR160,
GPR161, GPR162, GPR173, GPR3, GPR75, GPR75-ASB3, GPR83, GPRC5A, GPRIN3, GPS1, GPX1, GPX7, GRAMD2A, GRB14, GRHL1, GRHPR, GRIA2, GRID2, GRIK1, GRIN3B, GRIPAP1, GRK3, GRK6, GRN, GRSF1,
GRWD1, GSC, GSDMD, GSDME, GSK3B, GSTA4, GSTCD, GSTM4, GSTO2, GSTP1, GSX2, GTF2A1, GTF2B, GTF2E1, GTF2F1, GTF2F2, GTF2H2C, GTF2H2C_2, GTF2H3, GTF3C1, GTF3C2, GTF3C4, GTF3C6, GTPBP10, GTPBP3,
GTPBP4, GTSE1-DT, GUCY1A1, GUCY1A2, GULP1, GUSBP1, GUSBP4, GUSBP5, GYG2, GYS1, H1-10, H1-10-AS1, H2AC11, H2AC13, H2AC14, H2AC15, H2AC20, H2AC21, H2AC4, H2AC7, H2AC8, H2BC12, H2BC13, H2BC14, H2BC15,
H2BC18, H2BC21, H2BC26, H2BC3, H2BC4, H2BC6, H2BC7, H2BC8, H2BC9, H2BP1, H3-3B, H3C13, H3C2, H3C3, H3C4, H3C6, H3C7, H4C12, H4C2, H4C3, H4C9, H6PD, HACD2, HACD3, HACL1,
HADHA, HADHB, HAND2, HAP1, HAPLN3, HAPSTR1, HAR1B, HARS1, HARS2, HAS2, HAS2-AS1, HASPIN, HAUS6, HAX1, HBP1, HCFC1R1, HCG11, HDAC11, HDAC2, HDAC3, HDAC4, HDAC9, HDDC2, HDGF, HDHD2,
HDIP1, HDLBP, HEATR3, HEATR5B, HEATR6, HECTD1, HECTD3, HECTD4, HECW2, HELQ, HERC1, HERC3, HERC5, HERC6, HERPUD1, HERPUD2, HES4, HES6, HEXA, HEXA-AS1, HEXD, HEXIM1, HEXIM2, HFE, HFM1,
HID1, HIF3A, HIGD2A, HIGD2B, HIP1, HIP1R, HIPK1, HIPK3, HIRA, HIVEP1, HIVEP3, HLA-L, HLCS, HLX, HMBS, HMCN1, HMG20A, HMG20B, HMGA2, HMGB1, HMGCLL1, HMGN1, HMGN2, HMGN4, HMOX2,
HMSD, HNRNPA1L2, HNRNPAB, HNRNPUL2, HNRNPUL2-BSCL2, HOATZ, HOMER1, HOMER2, HOPX, HORMAD2, HOXA1, HOXA4, HOXA5, HOXA6, HOXA7, HOXB5, HOXB7, HOXC9, HOXD1, HPCAL4, HPDL, HPS4, HPS6, HPSE, HPSE2,
HS2ST1, HS3ST1, HS3ST3B1, HS6ST3, HSBP1, HSD17B7, HSD17B7P2, HSD52, HSPA6, HSPA7, HSPA9, HSPB1, HSPBAP1, HSPD1, HSPH1, HTR1B, HTR1E, HTR2A, HTR7, HTRA2, HTT, HTT-AS, HUNK, HYAL3, HYKK,
ICA1L, ICAM1, ICAM2, ICE1, ICOSLG, ID3, ID4, IDE, IDH3A, IDH3B, IDH3G, IDI1, IDUA, IER5, IFFO1, IFI27L1, IFI44, IFI6, IFIH1, IFIT2, IFIT5, IFNGR1, IFNGR2, IFT172, IFT22,
IFT25, IFT27, IFT43, IFT52, IFT56, IFT70A, IFT70B, IFT74, IFT80, IFT88, IFTAP, IGF1R, IGF2BP3, IGF2R, IGFBP2, IGFBP3, IGSF9, IGSF9B, IK, IKBIP, IKZF5, IL10RA, IL11RA, IL12RB1, IL17D,
IL17RC, IL1RAPL1, IL6, IL6R, ILDR2, ILF2, IMMT, IMPA1, IMPA2, INAFM1, INAVA, ING1, ING2, ING5, INGX, INKA2, INO80, INO80C, INO80D, INPP1, INPP4A, INPP5B, INPP5E, INPP5F, INPP5J,
INPPL1, INSR, INSYN2B, INTS11, INTS12, INTS13, INTS15, IPMK, IPO13, IPO7, IQGAP2, IQSEC3, IQUB, IRAK1BP1, IRAK3, IRF1, IRF6, IRF7, IRS2, IRX3, ISG20, ISL1, ISL2, ISM1, ISM2,
IST1, ISY1, ISY1-RAB43, ITGA10, ITGA2, ITGA3, ITGA4, ITGA8, ITGA9, ITGAV, ITGB3BP, ITGB5, ITPA, ITPKA, ITPR2, ITSN2, IVD, JADE2, JAK2, JAK3, JAM2, JARID2, JAZF1-AS1, JCHAIN, JDP2,
JHY, JOSD1, JOSD2, JPH1, JRK, JRKL, JTB, JUNB, KANK1, KANK3, KAT2A, KAT2B, KAT5, KAT6A, KAT6B, KATNAL1, KATNAL2, KAZN, KBTBD3, KBTBD4, KBTBD8, KCNAB2, KCNB2, KCNC4, KCND2,
KCNF1, KCNG3, KCNH3, KCNJ11, KCNJ8, KCNK5, KCNK6, KCNMB4, KCNN2, KCNQ5, KCNS1, KCNS2, KCNT2, KCTD10, KCTD11, KCTD12, KCTD13, KCTD14, KCTD16, KCTD19, KCTD20, KCTD3, KCTD5, KCTD8, KCTD9,
KDM3A, KDM4A, KDM4C, KDM5A, KDM5B, KDM5C, KDM5D, KDM6A, KDM8, KDR, KDSR, KHDC1, KHDRBS1, KHDRBS3, KHNYN, KIAA0040, KIAA0319, KIAA0319L, KIAA0408, KIAA0586, KIAA0753, KIAA0825, KIAA1549, KIAA1586, KIAA1614,
KIDINS220, KIF13B, KIF14, KIF17, KIF18A, KIF18B, KIF1B, KIF20A, KIF23, KIF3A, KIF5C, KIF6, KIF9, KIF9-AS1, KIN, KIRREL1, KIRREL2, KLC2, KLC4, KLF13, KLF16, KLF3-AS1, KLF9, KLHDC3, KLHDC4,
KLHDC9, KLHL17, KLHL18, KLHL23, KLHL26, KLHL32, KLHL35, KLHL4, KLHL41, KLHL5, KLK13, KMT2A, KMT5C, KNL1, KPNA3, KPTN, KRABD1, KRABD3, KRABD5, KRCC1, KREMEN1, KRIT1, KRT10-AS1, KRT18, KY,
L2HGDH, LACC1, LAGE3, LAMA3, LAMB2, LAMC3, LAMTOR5, LAP3, LAPTM4A, LAPTM4B, LARP1B, LAYN, LBR, LBX2, LCLAT1, LCMT2, LDAF1, LDB1, LDHA, LDHB, LDHC, LDHD, LENG1, LENG8, LENG9,
LEO1, LEPROTL1, LETM1, LGALS3BP, LGALSL, LGR4, LGR5, LHFPL1, LHFPL5, LIF, LIG3, LIMD1, LIN9, LINC00028, LINC00115, LINC00161, LINC00240, LINC00339, LINC00466, LINC00471, LINC00472, LINC00475, LINC00526, LINC00574, LINC00921,
LINC00954, LINC01138, LINC01465, LINC01530, LINC01546, LINC01547, LINC01816, LINC02872, LINC02913, LINC03042, LIPG, LITAF, LIX1L, LLGL1, LLPH, LMAN2, LMNB1, LMNTD1, LNP1, LNPEP, LOC100128071, LOC100128252, LOC100128338, LOC100128640, LOC100128788,
LOC100128822, LOC100129361, LOC100129387, LOC100130275, LOC100130451, LOC100130522, LOC100130557, LOC100130581, LOC100130691, LOC100130950, LOC100130987, LOC100131347, LOC100131366, LOC100131434, LOC100131496, LOC100132111, LOC100132352, LOC100132356, LOC100132707, LOC100132774, LOC100132987, LOC100133091, LOC100133315, LOC100133612, LOC100133957,
LOC100133991, LOC100134368, LOC100134713, LOC100190938, LOC100192378, LOC100216001, LOC100271836, LOC100286793, LOC100287015, LOC100287177, LOC100287616, LOC100287944, LOC100288069, LOC100288181, LOC100288198, LOC100288432, LOC100288846, LOC100288974, LOC100289178, LOC100289341, LOC100289495, LOC100289509, LOC100289561, LOC100294362, LOC100302401,
LOC100302650, LOC100379224, LOC100499177, LOC100499227, LOC100505483, LOC100505622, LOC100505648, LOC100505666, LOC100505678, LOC100505681, LOC100505687, LOC100505702, LOC100505715, LOC100505738, LOC100505854, LOC100505933, LOC100506023, LOC100506033, LOC100506314, LOC100506343, LOC100506385, LOC100506409, LOC100506428, LOC100506451, LOC100506474,
LOC100506649, LOC100506686, LOC100506757, LOC100506874, LOC100506930, LOC100506994, LOC100507032, LOC100507055, LOC100507240, LOC100507373, LOC100507401, LOC100507462, LOC100507466, LOC100507557, LOC100507589, LOC100507632, LOC100616530, LOC100628307, LOC100630918, LOC100630923, LOC100652739, LOC100652768, LOC100652791, LOC100859930, LOC144481,
LOC144486, LOC147804, LOC148709, LOC149837, LOC150776, LOC151174, LOC151534, LOC152225, LOC153684, LOC154761, LOC158572, LOC202181, LOC219347, LOC220729, LOC253039, LOC254128, LOC255130, LOC255512, LOC257396, LOC283089, LOC283143, LOC283194, LOC283335, LOC283392, LOC283481,
LOC283683, LOC283856, LOC284276, LOC284385, LOC284648, LOC284798, LOC284837, LOC285074, LOC285441, LOC285540, LOC286238, LOC338799, LOC339803, LOC339874, LOC340544, LOC344967, LOC375190, LOC375196, LOC386758, LOC387647, LOC387723, LOC388588, LOC388906, LOC389705, LOC389765,
LOC391322, LOC392232, LOC399815, LOC400027, LOC400236, LOC400456, LOC400548, LOC400657, LOC400752, LOC400891, LOC401074, LOC401463, LOC401980, LOC402160, LOC404266, LOC439949, LOC439990, LOC439994, LOC440288, LOC440434, LOC440600, LOC440700, LOC441666, LOC442421, LOC595101,
LOC641467, LOC641518, LOC642236, LOC642846, LOC643037, LOC643339, LOC643387, LOC643650, LOC643733, LOC643837, LOC644145, LOC644554, LOC645206, LOC645513, LOC646762, LOC646851, LOC646903, LOC646999, LOC647323, LOC648809, LOC653653, LOC678655, LOC728066, LOC728084, LOC728190,
LOC728323, LOC728392, LOC728558, LOC728613, LOC728723, LOC728739, LOC728743, LOC728752, LOC728819, LOC729156, LOC729177, LOC729234, LOC729678, LOC729852, LOC730102, LOC731275, LOC91149, LOC92249, LOC93622, LOC96610, LONP2, LONRF1, LONRF3, LOXL3, LPAR4,
LPCAT3, LPCAT4, LPIN3, LRAT, LRBA, LRFN2, LRFN4, LRFN5, LRGUK, LRIF1, LRIG2, LRIG3, LRP11, LRP8, LRRC1, LRRC14, LRRC2, LRRC24, LRRC34, LRRC37A3, LRRC40, LRRC42, LRRC45, LRRC49, LRRC4C,
LRRC56, LRRC71, LRRC8B, LRRC8C-DT, LRRFIP2, LRRIQ1, LRRK1, LRRN3, LRRTM1, LRTOMT, LRWD1, LSM1, LSM11, LSM7, LTA4H, LTBP1, LTBP2, LTBP3, LUC7L, LURAP1, LUZP2, LY6K, LY6S-AS1, LYAR, LYN,
LYPD5, LYPD6, LYRM2, LYRM4, LYRM7, LYSMD1, LYSMD2, LZIC, M6PR, MACF1, MACROD1, MACROH2A2, MAD1L1, MAD2L1BP, MADD, MAEA, MAF, MAGEE1, MAGEL2, MAGI2, MAGI3, MAIP1, MAK, MAN2A1, MAN2C1,
MANEAL, MANSC1, MAP1B, MAP1S, MAP2K7, MAP3K1, MAP3K10, MAP3K12, MAP3K13, MAP3K20, MAP3K3, MAP3K6, MAP3K7CL, MAP3K8, MAP4, MAP4K2, MAP6, MAP7, MAPDA, MAPK1, MAPK1IP1L, MAPK3, MAPK6, MAPK7, MAPK9,
MAPKAPK5, MAPKAPK5-AS1, MAPRE3, MARCHF1, MARCHF10, MARCHF4, MARCHF6, MARCHF8, MARCHF9, MARK2P9, MARVELD1, MARVELD2, MAST2, MAST4, MASTL, MAT2A, MATCAP2, MATN3, MAU2, MAX, MB21D2, MBD3, MBLAC1, MBLAC2, MBNL1-AS1,
MBNL3, MBTD1, MBTPS1, MC1R, MCAT, MCC, MCCC2, MCF2L2, MCM3, MCM3AP-AS1, MCM5, MCM6, MCM8, MCOLN3, MCPH1, MCRS1, MCTP1, MDGA1, MDH1, MDK, ME1, ME2, ME3, MEAF6, MEAK7,
MED11, MED20, MED24, MED25, MED7, MEF2A, MEF2D, MEGF9, MEIG1, MEIS1, MERTK, MESP1, MESP2, METTL18, METTL23, METTL24, METTL26, METTL27, METTL2B, METTL6, MEX3A, MFN1, MFN2, MFSD1, MFSD11
